Organism: Mus musculus
Source: miEAA, GO Annotations indirect mature

microRNAs (6):
mmu-miR-137-3p mmu-miR-153-3p mmu-miR-17-5p mmu-miR-20a-5p mmu-miR-363-3p mmu-miR-92a-3p

microRNA set: sinoatrial node cell development (GO:0060931)
